ZKSCAN7 (zinc finger with KRAB and SCAN domains 7)
Homo sapiens, ChEA3, GTEx co-expression library

Content: the 300 genes whose expression follows the factor's most closely across GTEx samples

Co-expressed genes (300):
LHX4, TMEM260, ZNF780A, ZNF222, KIN, ACBD6, ZSWIM3, ZNF225, INTS6-AS1, ZNF417, SUPT20H, KBTBD7, TMEM216, CCDC142, ZNF132, ZNF763, ZNF182, ZNF557, ASTE1, ELMOD2, ZNF701, GTF2H2C, ZSCAN32, MRPL53, PAXIP1-AS2,
TRIM27, TRIM52, WDR5B, ZNF175, DFFB, ZNF776, ZNF780B, ZNF490, ZNF674, ZNF429, ZNF230, ZEB1-AS1, MIR4453HG, TYW5, ZNF445, BCDIN3D, WDR73, ZSCAN23, ZNF14, ZSCAN26, DNAJC3-DT, ZNF319, GIT2, ASB16-AS1, FPGT,
ZNF594, ZNF691, ZNF816, ZNF660, ZNF37A, KIAA0825, ZSCAN9, ZNF611, KIAA1586, CUL7, ZFP82, RFT1, LIN7A, SLFN12, TIRAP, ATM, RBM12B, ZNF671, SPIN3, ZNF585B, ZNF491, ZNF484, ZNF641, RMI1, RNASEL,
ENSA, ZNF252P-AS1, ZNF396, ZNF785, CARS2, KLLN, A1BG-AS1, ARSG, ZSCAN30, MCM3AP-AS1, ZNF397, AP4B1-AS1, TRIQK, LINC01410, TMCO6, PPIP5K2, CENPBD1P, ZNF45, RBM45, ZNF140, EXO5, GNAT2, INTS8, ING3, ZNF281,
NUDT16L2P, ZNF221, METTL18, CEP120, GPX7, ZNF737, ZNF559, TEFM, CAPN10-DT, ZNF862, ZNF354A, ZNF93, SDCBP2-AS1, ASB7, WRAP73, PCDH1, AASDH, MTG2, PRDM5, VIM-AS1, ZBED8, NAA60, ZNF214, THAP6, ZNF585A,
MIR635, METTL4, ST3GAL2, ERCC6L2-AS1, VIPAS39, STAM-DT, JRK, CLDN9, SPATA1, ZNF337, RAC1, ZSCAN12, ZNF224, RPL32P3, C8orf44, NDFIP2, ZNF582, FBXL9P, GLT8D1, OGG1, JKAMP, TAS2R40, IRAK1BP1, PHTF1, ZNF814,
IFT56, SPRY3, C7orf25, KCNH7, PLXNC1, C1GALT1C1, ZNF268, CLHC1, TRIM34, ZFP37, KLHL9, MTERF1, COQ8B, ELAC1, ZCCHC9, ZNF334, ZNF529-AS1, ZNF764, ZIK1, ZNF493, SLC35E2A, LINC00954, PIGBOS1, CEP19, ZNF320,
ZNF616, ZNF665, PIGB, ZKSCAN4, ZNF630, ZNF180, ABCC10, MED17, RSBN1L, ZNF443, ZNF253, QNG1, TICAM2, TRIM68, INVS, TRDMT1, CYP1B1-AS1, PARP11, ZFP69, ZNF625, ZNF527, AP4B1, TAPT1-AS1, TIGD7, ZNF385A,
ZNF606, NEK9, MBD4, EDEM2, CNPY4, TNRC6A, FAM151B, ZSWIM1, ZNF32-AS1, TNFSF4, RBM15-AS1, GMPR2, STAT5B, TCEANC, ZNF669, ZNF28, ZNF619, TTC9C, ZNF20, ZNF549, NSUN3, AOAH-IT1, ZSCAN20, RBCK1, POT1,
SRBD1, ZNF155, PUS7L, SOX21-AS1, SWSAP1, ZNF572, SEC24B-AS1, TMEM218, HRAS, CLTB, VESTAR, GEMIN7-AS1, NLRC4, PIK3CD-AS1, TAS2R14, EXOSC3, TAF1A, NME6, TLR5, P2RY13, ZNF346, ZKSCAN5, FAM218A, ZBTB3, RAPGEFL1,
TLR8, FADD, UGDH-AS1, GTF2H2, TMEM39A, BTBD19, ZNF227, RNF216P1, THAP1, PHKA2, YIPF4, TBCK, SMG8, DNMT3A, HCG27, ZNF597, CBX8, PKNOX1, LINC00398, PCNX1, LINC01547, IFT20, CDPF1, ZNF283, PCNX4,
ZNF879, PRANCR, HEATR6, OR10AD1, FAM86B3P, LINC01271, SOX21, ZNF718, DPH5, ARHGAP32, UBXN2B, PUS10, SCLT1, ZNF226, ST20, HCG25, ZNF174, ZBTB34, TASOR, PRIMPOL, VPS9D1-AS1, ORAI2, ZNF454, TMEM234, ZNF852
